Organism: Homo sapiens
Source: Enrichr library lncHUB lncRNA Co-Expression
Set type: genes whose expression correlates most with the named gene across public RNA-seq samples
Resource: https://amp.pharm.mssm.edu/lnchub/

Genes (100):
- NLRP13 (NLR family pyrin domain containing 13)
- FSCN3 (fascin actin-bundling protein 3)
- ANAPC15 (anaphase promoting complex subunit 15)
- ELOB (elongin B)
- TNP2 (transition protein 2)
- ROMO1 (reactive oxygen species modulator 1)
- OR12D3 (olfactory receptor family 12 subfamily D member 3)
- LRRC73 (leucine rich repeat containing 73)
- PSMC3 (proteasome 26S subunit, ATPase 3)
- OR4K5 (olfactory receptor family 4 subfamily K member 5)
- PSMC1 (proteasome 26S subunit, ATPase 1)
- PACSIN3 (protein kinase C and casein kinase substrate in neurons 3)
- PSMG3 (proteasome assembly chaperone 3)
- RIPPLY3 (ripply transcriptional repressor 3)
- KCNK18 (potassium two pore domain channel subfamily K member 18)
- GDF5-AS1 (GDF5 antisense RNA 1)
- TAS2R39 (taste 2 receptor member 39)
- RRAS2 (RAS related 2)
- CBLL2 (Cbl proto-oncogene like 2)
- ZNF593 (zinc finger protein 593)
- FAM170A (family with sequence similarity 170 member A)
- ZNF408 (zinc finger protein 408)
- TMC1 (transmembrane channel like 1)
- DPCD (deleted in primary ciliary dyskinesia homolog (mouse))
- OR8J3 (olfactory receptor family 8 subfamily J member 3)
- KRTAP23-1 (keratin associated protein 23-1)
- FDX2 (ferredoxin 2)
- STAP2 (signal transducing adaptor family member 2)
- TMSB10 (thymosin beta 10)
- OR5D13 (olfactory receptor family 5 subfamily D member 13)
- OR56A4 (olfactory receptor family 56 subfamily A member 4)
- GDF5 (growth differentiation factor 5)
- PUSL1 (pseudouridine synthase like 1)
- ETDB (embryonic testis differentiation homolog B)
- MRPL52 (mitochondrial ribosomal protein L52)
- UQCRFS1 (ubiquinol-cytochrome c reductase, Rieske iron-sulfur polypeptide 1)
- MPND (MPN domain containing)
- RNASE7 (ribonuclease A family member 7)
- CREB3L1 (cAMP responsive element binding protein 3 like 1)
- RNF183 (ring finger protein 183)
- OR7A17 (olfactory receptor family 7 subfamily A member 17)
- ARHGAP1 (Rho GTPase activating protein 1)
- SLC36A3 (solute carrier family 36 member 3)
- NR2C2AP (nuclear receptor 2C2 associated protein)
- LSMEM2 (leucine rich single-pass membrane protein 2)
- ZP3 (zona pellucida glycoprotein 3)
- RFXANK (regulatory factor X associated ankyrin containing protein)
- ATG13 (autophagy related 13)
- HSFX3 (heat shock transcription factor family, X-linked member 3)
- ENDOG (endonuclease G)
- SMIM22 (small integral membrane protein 22)
- CIMIP2A (ciliary microtubule inner protein 2A)
- PTPMT1 (protein tyrosine phosphatase mitochondrial 1)
- FAM174C (family with sequence similarity 174 member C)
- OR6K6 (olfactory receptor family 6 subfamily K member 6)
- PTTG2 (pituitary tumor-transforming 2)
- AURKAIP1 (aurora kinase A interacting protein 1)
- LRRC72 (leucine rich repeat containing 72)
- TPTE2 (transmembrane phosphoinositide 3-phosphatase and tensin homolog 2)
- NDUFS3 (NADH:ubiquinone oxidoreductase core subunit S3)
- LAMTOR4 (late endosomal/lysosomal adaptor, MAPK and MTOR activator 4)
- GADD45GIP1 (GADD45G interacting protein 1)
- PLA2G4E (phospholipase A2 group IVE)
- SF3B5 (splicing factor 3b subunit 5)
- RNASE8 (ribonuclease A family member 8)
- ELP4 (elongator acetyltransferase complex subunit 4)
- OR9Q2 (olfactory receptor family 9 subfamily Q member 2)
- OR8I2 (olfactory receptor family 8 subfamily I member 2)
- GALP (galanin like peptide)
- PSMB10 (proteasome 20S subunit beta 10)
- OR5K3 (olfactory receptor family 5 subfamily K member 3)
- OR6C76 (olfactory receptor family 6 subfamily C member 76)
- CCDC134 (coiled-coil domain containing 134)
- DPEP2NB (DPEP2 neighbor)
- ERICH2 (glutamate rich 2)
- EIF3M (eukaryotic translation initiation factor 3 subunit M)
- CCDC73 (coiled-coil domain containing 73)
- NDUFA11 (NADH:ubiquinone oxidoreductase subunit A11)
- ERVV-2 (endogenous retrovirus group V member 2, envelope)
- KRTAP20-3 (keratin associated protein 20-3)
- MINDY4B (MINDY family member 4B)
- PSME2 (proteasome activator subunit 2)
- BST2 (bone marrow stromal cell antigen 2)
- POC1A (POC1 centriolar protein A)
- IFI27 (interferon alpha inducible protein 27)
- NDUFB11 (NADH:ubiquinone oxidoreductase subunit B11)
- CCDC167 (coiled-coil domain containing 167)
- ARFGAP2 (ARF GTPase activating protein 2)
- MTFP1 (mitochondrial fission process 1)
- ACP7 (acid phosphatase 7, tartrate resistant (putative))
- UQCC3 (ubiquinol-cytochrome c reductase complex assembly factor 3)
- MRPL54 (mitochondrial ribosomal protein L54)
- ETDA (embryonic testis differentiation homolog A)
- POP4 (POP4 ribonuclease P/MRP subunit)
- IGFL1 (IGF like family member 1)
- HSFX4 (heat shock transcription factor family, X-linked member 4)
- PET100 (PET100 cytochrome c oxidase chaperone)
- OR4C13 (olfactory receptor family 4 subfamily C member 13)
- OR4D9 (olfactory receptor family 4 subfamily D member 9)
- DGKZ (diacylglycerol kinase zeta)

Set: LINC02686
